# Aicardi-Goutieres syndrome

Organism: Homo sapiens
Source: Enrichr library Rare Diseases GeneRIF ARCHS4 Predictions
Set type: genes associated with a disease
Resource: https://www.ncbi.nlm.nih.gov/gene/about-generif

Genes (200):
ACOD1, ADGRE2, ADORA2A, ADPRH, AMPD3, AOAH, APOBEC3A, APOL2, APOL3, APOL6, ARHGAP30, B2M, BATF, BATF2, BCL3, BST2, CASP1, CASP4, CASP5, CCL3, CCL3L3, CCR5, CCR7, CCRL2, CD274,
CD40, CD48, CD53, CD80, CD86, CMPK2, CXCL11, CYTH4, DDX60, DDX60L, DHX58, DOCK2, DOCK8, DRAM1, DTX3L, DUSP2, DUSP5, EHD1, EIF2AK2, ELF4, EPSTI1, ETV7, FFAR3, GBP1, GBP2,
GBP4, GBP5, GCH1, GPR132, GPR84, GRAMD1A, HAPLN3, HCK, HCLS1, HELZ2, HERC6, HLA-A, HLA-B, HLA-E, ICAM1, IFI35, IFI44, IFI44L, IFI6, IFIH1, IFIT1, IFIT2, IFIT3, IFNB1, IKZF1,
IL10, IL10RA, IL15RA, IL1RN, IL27, IRF1, IRF2, IRF5, IRF7, IRF9, ISG15, ISG20, KIAA0040, LACTB, LAP3, LAPTM5, LCP1, LCP2, LGALS9, LILRB1, LILRB2, LILRB3, LILRB4, LITAF, LY6E,
LYN, MMP19, MOB3C, MSC, MX1, MX2, MYD88, MYO1G, N4BP1, NCF2, NCKAP1L, NEURL3, NFKB1, NFKB2, NFKBIE, NINJ1, NIPAL4, NLRC5, NMI, NOD2, OAS1, OAS2, OAS3, OASL, OGFR,
OSCAR, PARP10, PARP12, PARP14, PARP9, PI4K2B, PIK3AP1, PIK3R5, PILRA, PIM3, PLAUR, PLSCR1, PML, PPP1R18, PTPN1, RASSF5, RELB, RHOG, RIGI, RIPK1, RNF19B, RNF213, RSAD2, RTP4, RUNX3,
SAMD9, SAMD9L, SAMSN1, SBNO2, SHFL, SIGLEC1, SLAMF1, SLAMF7, SLC15A3, SLC2A6, SLC43A3, SLFN5, SOCS1, SOCS3, SOD2, SP100, SP110, SQOR, STAT1, STAT2, STAT5A, STX11, TAP1, TFEC, THEMIS2,
TICAM1, TLR2, TLR8, TNF, TNFAIP2, TNFAIP8, TNFRSF1B, TNFSF10, TNFSF9, TNIP1, TNIP3, TRAF1, TRANK1, TRIM21, TRIM22, TRIM25, TYMP, UNC93B1, USP18, VAV1, WARS1, WIPF1, XAF1, ZC3H12A, ZNFX1
